SPATA7 (Homo sapiens): relations recorded in MSigDB transcription factor motif sets

SPATA7 has its expression controlled by AR; ATF2; ATF3; CREB1; E4F1; ESR1; JUN; ZHX2.